Set: phosphodiesterase
Species: Homo sapiens
Database: Harmonizome dataset GeneRIF Biological Term Annotations
Description: Catalysis of the hydrolysis of a phosphodiester to give a phosphomonoester and a free hydroxyl group. (Gene Ontology, GO_0008081)
Set type: biological term
Association: gene-biological term associations from literature-supported statements describing functions of genes
Measurement: association by literature curation

Genes (68):
- GNAT2 (G protein subunit alpha transducin 2)
- IL1A (interleukin 1 alpha)
- ENPP1 (ectonucleotide pyrophosphatase/phosphodiesterase 1)
- SMPDL3A (sphingomyelin phosphodiesterase acid like 3A)
- PDE4B (phosphodiesterase 4B)
- AKAP6 (A-kinase anchoring protein 6)
- PDE8B (phosphodiesterase 8B)
- PRKACA (protein kinase cAMP-activated catalytic subunit alpha)
- CALCA (calcitonin related polypeptide alpha)
- PDE9A (phosphodiesterase 9A)
- PDE11A (phosphodiesterase 11A)
- APEX1 (apurinic/apyrimidinic endodeoxyribonuclease 1)
- NDEL1 (nudE neurodevelopment protein 1 like 1)
- TOP1 (DNA topoisomerase I)
- DISC1 (DISC1 scaffold protein)
- HSPD1 (heat shock protein family D (Hsp60) member 1)
- PDE12 (phosphodiesterase 12)
- PDE6B (phosphodiesterase 6B)
- FEZ1 (fasciculation and elongation protein zeta 1)
- TDP1 (tyrosyl-DNA phosphodiesterase 1)
- PDE2A (phosphodiesterase 2A)
- TDP2 (tyrosyl-DNA phosphodiesterase 2)
- ABCC5 (ATP binding cassette subfamily C member 5)
- CCL26 (C-C motif chemokine ligand 26)
- PDE4D (phosphodiesterase 4D)
- ALOX5AP (arachidonate 5-lipoxygenase activating protein)
- PDE3B (phosphodiesterase 3B)
- PDE6C (phosphodiesterase 6C)
- PDE5A (phosphodiesterase 5A)
- PPP2CA (protein phosphatase 2 catalytic subunit alpha)
- POLD2 (DNA polymerase delta 2, accessory subunit)
- TIMP2 (TIMP metallopeptidase inhibitor 2)
- POLD3 (DNA polymerase delta 3, accessory subunit)
- RHO (rhodopsin)
- HRH2 (histamine receptor H2)
- PDE7A (phosphodiesterase 7A)
- ARRB1 (arrestin beta 1)
- ENPP7 (ectonucleotide pyrophosphatase/phosphodiesterase 7)
- UCHL1 (ubiquitin C-terminal hydrolase L1)
- CREM (cAMP responsive element modulator)
- SMPD1 (sphingomyelin phosphodiesterase 1)
- AKAP7 (A-kinase anchoring protein 7)
- ATM (ATM serine/threonine kinase)
- PDE7B (phosphodiesterase 7B)
- USB1 (U6 snRNA biogenesis phosphodiesterase 1)
- PDE3A (phosphodiesterase 3A)
- GDPD5 (glycerophosphodiester phosphodiesterase domain containing 5)
- PRKDC (protein kinase, DNA-activated, catalytic subunit)
- GSK3B (glycogen synthase kinase 3 beta)
- PTGS2 (prostaglandin-endoperoxide synthase 2)
- ABCC4 (ATP binding cassette subfamily C member 4 (PEL blood group))
- AKAP12 (A-kinase anchoring protein 12)
- KCNMA1 (potassium calcium-activated channel subfamily M alpha 1)
- MITF (melanocyte inducing transcription factor)
- PDE1A (phosphodiesterase 1A)
- CYBB (cytochrome b-245 beta chain)
- PDE6G (phosphodiesterase 6G)
- CASP3 (caspase 3)
- MAPK7 (mitogen-activated protein kinase 7)
- RACK1 (receptor for activated C kinase 1)
- RAC1 (Rac family small GTPase 1)
- TNFRSF11A (TNF receptor superfamily member 11a)
- PDE10A (phosphodiesterase 10A)
- CCL24 (C-C motif chemokine ligand 24)
- CNP (2',3'-cyclic nucleotide 3' phosphodiesterase)
- PDE4A (phosphodiesterase 4A)
- VIP (vasoactive intestinal peptide)
- HTT (huntingtin)
